GO term: eosinophil mediated immunity
Species: Mus musculus
Database: Gene Ontology annotations
Description: Any process involved in the carrying out of an immune response by an eosinophil.
Identifier: GO:0002447
Parent terms: is a myeloid leukocyte mediated immunity
Child terms with annotated genes: eosinophil degranulation (5)
Aspect: biological process
Evidence codes: IMP mutant phenotype

Genes annotated directly (1):
- Traf3ip2 (TRAF3 interacting protein 2): involved in, IMP PMID:19155511

Further genes annotated to more specific terms (5):
Fcer1a, Ccl3, Vamp7, Vamp2, Ighe
